Organism: Homo sapiens
Source: Harmonizome dataset CTD Gene-Chemical Interactions
Set type: chemical
Association: gene-chemical associations by manual literature curation
Measurement: association by literature curation

Genes (14):
- ADCY5 (adenylate cyclase 5)
- CASP3 (caspase 3)
- CASP7 (caspase 7)
- COMT (catechol-O-methyltransferase)
- CREB1 (cAMP responsive element binding protein 1)
- DRD1 (dopamine receptor D1)
- DRD2 (dopamine receptor D2)
- FOS (Fos proto-oncogene, AP-1 transcription factor subunit)
- FOSL1 (FOS like 1, AP-1 transcription factor subunit)
- GDNF (glial cell derived neurotrophic factor)
- GRIN1 (glutamate ionotropic receptor NMDA type subunit 1)
- NGF (nerve growth factor)
- NPY (neuropeptide Y)
- PVALB (parvalbumin)

Gene set: 2,3,4,5-Tetrahydro-7,8-dihydroxy-1-phenyl-1H-3-benzazepine
Link: http://ctdbase.org/detail.go?type=chem&acc=D015647
